Organism: Homo sapiens
Source: ChEA3, ARCHS4 co-expression library
Content: the 300 genes whose expression follows the factor's most closely across public RNA-seq samples

Co-expressed genes (300):
ZNF471 FAM228B SLC22A25 CFAP69 CCDC122 TEX9 GADL1 CCDC125 FBXO15 AKR1B15 TIGD1 NXNL2 TPH2 CCDC169 HTN1 EFCAB3 KCNV1 SPATA6L INTU FRK ZNF670-ZNF695 WTIP ACOT11 PCDHA4 ABCA9
IGFL4 DYNAP CCDC90B SPTLC3 EPPIN INO80C OLA1P3 TMEM212 SHC4 INSL6 U2AF2 CAPS2 TRAPPC3L KIR3DX1 ZNF713 ZNF519 FAM221A ASB3 RPAP2 FGF13 GALR1 EFCAB6 SHISA9 CYB5R5 RDH16
ADAM32 HTRA4 ZSCAN30 PIGB CLN5 TCAF2 CYP46A1 CCDC30 POTEC TCF23 DELEC1 LDHAL6CP MCF2L2 GLIPR1L2 ASPA TMC2 PKD1L2 WDPCP CA5A APOL4 PPP5D1P KIAA2012 STK33 WHAMMP3 AP4S1
HELB ADAMTSL3 POU5F2 ZBTB8B ZDHHC15 GSTO2 B4GALNT2 APH1A HCAR1 NACC1 EYS ZNF37A PATE4 SZRD1 DRC8 HNRNPL KIAA1328 HDGF OR7D2 MYLK3 GANAB PRPF19 HNRNPA1P54 ATXN7L3 ODF2L
FOXL2NB UPF1 MIPOL1 ZNF37BP CHMP4B LHFPL5 BAG6 GNB1 F2RL3 CYB5R4 KIF6 NFE2L1 TRAF7 RASEF TTC7B FSIP2 SCART1 SLC14A2 CFAP92 NELFB TMEM182 KCNE4 GPR137C CCDC144A HNRNPUL1
NPFFR1 ZNF774 ZNF665 GTF2IP7 LRRC59 EIF4G1 TRIM73 YKT6 EFCAB12 NOP9 NPAP1 SRD5A1 ISY1-RAB43 LCLAT1 MOGS ZNF562 RAB35 ANKRD20A19P TTC34 ZNF891 HYKK MYORG TCTN1 ZNF793 FAM227A
PRKCSH TOGARAM2 CYSLTR1 ZNF480 EFHC1 ANKLE1 PRRC2A TSLIG3C FAM168B REXO1L1P BLTP2 RP1L1 HLA-L RAD23B SLFN12L CA5B ZNF431 SOX11 FAM47E ALG11 ZNF99 LRRC57 MPV17L TMEM213 ATP10B
INPPL1 EEF2 DMAC2L SMG5 HDLBP DDHD1 OPRM1 ZNF568 TMEM266 ANKRD20A3P ASTN2 DAZAP1 HTN3 TRIM28 TAOK2 SDF4 ZNF674 ACBD7 CENPB XRCC2 DNAJC5 NUGGC PTGR2 CAPNS1 ATP9B
FER1L5 HSD17B2 HNRNPUL2 SEC61A1 FCRL5 UNC80 YBX1 ORC4 PRDM5 LAMP1 OR11A1 KCNB1 LASP1 ADGRD2 CDC42BPB PBX2 ZNF667 PUS7L GYG2P1 USP5 PARP15 LMNB2 IQCF3 CFAP221 ZNF611
NCMAP P4HB ZNF382 CYP27C1 PAAF1 ARHGDIA MORN3 PCDHB1 ZNF333 SULT1C5P EIF4H STPG1 GTF2IRD2 RILPL1 MINK1 ZNF675 ERF PKM HINFP FLII CLUH PDE11A GCN1 BCAS4 TMEM192
SBSPON WFDC1 GSG1 AKT1 GABPB2 LINC02210 SNRNP70 COX18 SEPTIN9 PRDM7 WHAMMP2 SULT1B1 TBC1D32 CATSPERG PES1 DVL1 CC2D2B PGBD4 FBXO48 KDM5C ERVW-1 AMN1 ARF3 MRPS17P1 HIRA
RGPD5 MTO1 PPP1R9B ZNF716 OPRD1 GLB1L3 RAB1B NUCB1 IZUMO2 SSRP1 ZNF835 HNRNPAB ACTN4 VARS1 SBF1 ASB4 GNB2 KPNB1 KLF8 ZNF598 TEX35 MAGI2 ZDHHC5 SND1 LRRC74B

Transcription factor: ZNF429 (zinc finger protein 429)
